microRNA set: GO0019898 extrinsic to membrane
Species: Rattus norvegicus
Database: miEAA, miRWalk GO mature

microRNAs (2):
rno-miR-221-3p, rno-miR-222-3p
